Gene list: Atrioventricular nodal disease
Species: Homo sapiens
Database: Enrichr library DisGeNET
Set type: genes associated with a disease
Resource: https://www.disgenet.org

Genes (11):
AGXT, KCNJ5, GLA, SLC25A20, TTR, EMD, MTM1, SCN5A, GPX4, SCN4B, PRKAG2
